Organism: Xenopus tropicalis
Source: Gene Ontology annotations
Aspect: biological process
Evidence codes: ISS sequence or structural similarity

Genes annotated directly (3):
- rhoa (ras homolog family member A): acts upstream of or within, ISS
- rhoa.2 (ras homolog gene family, member A, gene 2): acts upstream of or within, ISS
- rhoc (ras homolog family member C): acts upstream of or within, ISS

GO term: skeletal muscle satellite cell migration
The orderly movement of a skeletal muscle satellite cell from one site to another. Migration of these cells is a key step in the process of growth and repair of skeletal muscle cells.
Identifier: GO:1902766
Parent terms: is a cell migration
